Organism: Homo sapiens
Source: DisGeNET, all sources
Class: Disease or Syndrome

Score below 0.1, mostly text-mined (12):
JAK2, AGXT, ASCL1, EGFR, ERG, FOXG1, GPX1, IL17A, KCNQ2, KCNQ3, SCN1A, SOD2

Disease: Subacute Bacterial Endocarditis
UMLS: C0014122
